Structure: anterior lateral plate mesoderm
Species: Danio rerio
Database: Alliance of Genome Resources curated wild-type expression
Identifier: ZFA:0005041
Synonyms: ALPM
Parent terms: is a anatomical entity; is a portion of tissue; part of lateral plate mesoderm
Aspect: zebrafish anatomy

Genes expressed here (83):
- klf17 (KLF transcription factor 17): (Gastrula:Bud, RNA in situ) PMID:16222715; (Segmentation:10-13 somites, RNA in situ) PMID:16222715; 2 more
- nr2f1a (nuclear receptor subfamily 2, group F, member 1a): (Segmentation:5-9 somites, RNA in situ) PMID:30721228
- crlf3 (cytokine receptor like factor 3): (Segmentation:5-9 somites, RNA in situ) PMID:35795682; (Segmentation:20-25 somites, RNA in situ) PMID:35795682; 2 more
- stab2 (stabilin 2): (Segmentation:10-13 somites, RNA in situ) PMID:19504456
- fn1a (fibronectin 1a): (Segmentation:10-13 somites, RNA in situ) PMID:24667151; (Segmentation:14-19 somites, RNA in situ) PMID:17008449; 1 more
- spi1b (Spi-1 proto-oncogene b): (Segmentation:5-9 somites, RNA in situ) PMID:17090656; (Segmentation:5-9 somites, RNA in situ) PMID:25044883; 18 more
- fli1 (Fli-1 proto-oncogene, ETS transcription factor): (Segmentation:5-9 somites, RNA in situ) PMID:18388326; (Segmentation:5-9 somites, RNA in situ) PMID:18832752; 5 more
- atf3 (activating transcription factor 3): (Segmentation:5-9 somites, RNA in situ) PMID:32494702
- rbpms2b (RNA binding protein, mRNA processing factor 2b): (Segmentation:14-19 somites, RNA in situ) PMID:36367103
- yrk (Yes-related kinase): (Segmentation:10-13 somites, RNA in situ) PMID:19504456
- mpx (myeloid-specific peroxidase): (Pharyngula:Prim-5, RNA in situ) PMID:24956419; (Pharyngula:Prim-5, RNA in situ) PMID:21330472; 1 more
- gata2a (GATA binding protein 2a): (Segmentation:10-13 somites, RNA in situ) PMID:25044883; (Segmentation:1-4 somites, RNA in situ) PMID:19297410; 1 more
- crip2 (cysteine rich protein 2): (Segmentation:10-13 somites, RNA in situ) PMID:18292601
- pitx2 (paired-like homeodomain 2): (Segmentation:20-25 somites, RNA in situ) PMID:10903181
- mef2ca (myocyte enhancer factor 2ca): (Segmentation:10-13 somites, RNA in situ) PMID:22750409; (Segmentation:10-13 somites, RNA in situ) PMID:28106108; 3 more
- cmlc1 (cardiac myosin light chain-1): (Segmentation:14-19 somites, RNA in situ) PMID:19168438
- sox17 (SRY-box transcription factor 17): (Segmentation:5-9 somites, RNA in situ) PMID:21726513
- aplnrb (apelin receptor b): (Segmentation:1-4 somites, RNA in situ) PMID:17336906; (Segmentation:5-9 somites, RNA in situ) PMID:17336906
- dnaaf19 (dynein axonemal assembly factor 19): (Segmentation:14-19 somites, RNA in situ) PMID:34028558
- ets1 (ETS proto-oncogene 1, transcription factor): (Segmentation:10-13 somites, RNA in situ) PMID:31852685; (Segmentation:10-13 somites, RNA in situ) PMID:18832752; 4 more
- erg (ETS transcription factor ERG): (Segmentation:5-9 somites, RNA in situ) PMID:19297410; (Segmentation:5-9 somites, RNA in situ) PMID:19027849; 4 more
- etsrp (ETS1-related protein): (Segmentation:20-25 somites, RNA in situ) PMID:31705559; (Segmentation:5-9 somites, RNA in situ) PMID:24667328; 14 more
- rbpms2a (RNA binding protein, mRNA processing factor 2a): (Segmentation:14-19 somites, RNA in situ) PMID:36367103
- kdrl (kinase insert domain receptor like): (Segmentation:10-13 somites, RNA in situ) PMID:16968815; (Segmentation:10-13 somites, RNA in situ) PMID:17090656; 4 more
- cebpa (CCAAT enhancer binding protein alpha): (Segmentation:5-9 somites, RNA in situ) PMID:17258072; (Segmentation:10-13 somites, RNA in situ) PMID:17258072; 2 more
- vegfaa (vascular endothelial growth factor Aa): (Segmentation:14-19 somites, RNA in situ) PMID:28230770
- gdf3 (growth differentiation factor 3): (Segmentation:5-9 somites, RNA in situ) PMID:30067987
- runx1 (RUNX family transcription factor 1): (Segmentation:14-19 somites, RNA in situ) PMID:16527746; (Segmentation:14-19 somites, RNA in situ) PMID:17567667; 4 more
- tbx5b (T-box transcription factor 5b): (Pharyngula:Prim-5, RNA in situ) PMID:33020460
- sox7 (SRY-box transcription factor 7): (Segmentation:20-25 somites, RNA in situ) PMID:18094332; (Segmentation:14-19 somites, RNA in situ) PMID:18094332; 4 more
- cebpg (CCAAT enhancer binding protein gamma): (Pharyngula:Prim-5, RNA in situ) PMID:32494702; (Segmentation:5-9 somites, RNA in situ) PMID:32494702
- foxc1a (forkhead box C1a): (Segmentation:5-9 somites, RNA in situ) PMID:29162723; (Segmentation:10-13 somites, RNA in situ) PMID:29162723
- npas4l (neuronal PAS domain protein 4 like): (Segmentation:1-4 somites, RNA in situ) PMID:27411634
- wnt5b (wingless-type MMTV integration site family, member 5b): (Segmentation:14-19 somites, RNA in situ) PMID:31402282
- myl7 (myosin, light chain 7, regulatory): (Segmentation:14-19 somites, RNA in situ) PMID:26770887; (Segmentation:20-25 somites, RNA in situ) PMID:25038045; 5 more
- lft2 (lefty2): (Segmentation:20-25 somites, RNA in situ) PMID:18755178
- spi1a (Spi-1 proto-oncogene a): (Segmentation:10-13 somites, RNA in situ) PMID:19131555; (Pharyngula:Prim-5, RNA in situ) PMID:19131555; 1 more
- spaw (southpaw): (Segmentation:20-25 somites, RNA in situ) PMID:18755178
- ttn.2 (titin, tandem duplicate 2): (Segmentation:5-9 somites, RNA in situ) PMID:17170364
- gata4 (GATA binding protein 4): (Segmentation:5-9 somites, RNA in situ) PMID:24667328; (Segmentation:14-19 somites, RNA in situ) PMID:21338598; 21 more
- tal1 (T-cell acute lymphocytic leukemia 1): (Segmentation:14-19 somites, RNA in situ) PMID:18787069; (Segmentation:14-19 somites, RNA in situ) PMID:16527746; 31 more
- tbx20 (T-box transcription factor 20): (Segmentation:14-19 somites, RNA in situ) PMID:21338598; (Segmentation:10-13 somites, RNA in situ) PMID:27940156; 3 more
- dhrs3a (dehydrogenase/reductase 3a): (Segmentation:5-9 somites, RNA in situ) PMID:24667328
- dact3a (dishevelled binding antagonist of beta catenin 3a): (Segmentation:5-9 somites, RNA in situ) PMID:25266145
- tbx1 (T-box transcription factor 1): (Pharyngula:Prim-5, RNA in situ) PMID:30067987; (Segmentation:5-9 somites, RNA in situ) PMID:30067987; 7 more
- isl1a (ISL LIM homeobox 1a): (Segmentation:1-4 somites, RNA in situ) PMID:22771034; (Segmentation:14-19 somites, RNA in situ) PMID:22771034; 4 more
- tbx5a (T-box transcription factor 5a): (Segmentation:14-19 somites, RNA in situ) PMID:21466798; (Segmentation:10-13 somites, RNA in situ) PMID:28106108
- zfpm2b (zinc finger protein, FOG family member 2b): (Segmentation:14-19 somites, RNA in situ) PMID:19504456
- nr2f2 (nuclear receptor subfamily 2, group F, member 2): (Segmentation:10-13 somites, RNA in situ) PMID:30721228; (Segmentation:5-9 somites, RNA in situ) PMID:22836912
- sox18 (SRY-box transcription factor 18): (Segmentation:10-13 somites, RNA in situ) PMID:18094332; (Segmentation:10-13 somites, RNA in situ) PMID:21726513; 4 more
- gata5 (GATA binding protein 5): (Segmentation:14-19 somites, RNA in situ) PMID:21338598; (Segmentation:5-9 somites, RT-PCR) PMID:26903377; 12 more
- lmo2 (LIM domain only 2 (rhombotin-like 1)): (Segmentation:5-9 somites, RNA in situ) PMID:23143102; (Segmentation:5-9 somites, RNA in situ) PMID:18388326; 8 more
- ets2 (ETS proto-oncogene 2, transcription factor): (Segmentation:10-13 somites, RNA in situ) PMID:18832752; (Pharyngula:Prim-5, RNA in situ) PMID:18832752
- fli1rs (Fli-1 proto-oncogene, ETS transcription factor-related sequence): (Pharyngula:Prim-5, RNA in situ) PMID:18832752; (Segmentation:10-13 somites, RNA in situ) PMID:18832752; 1 more
- cbfb (core-binding factor subunit beta): (Segmentation:14-19 somites, RNA in situ) PMID:17567667
- lcp1 (lymphocyte cytosolic protein 1 (L-plastin)): (Pharyngula:Prim-5, RNA in situ) PMID:23021546
- myb (MYB proto-oncogene, transcription factor): (Segmentation:5-9 somites, RNA in situ) PMID:17090656; (Segmentation:10-13 somites, RNA in situ) PMID:16527746; 2 more
- tnnt2a (troponin T type 2a (cardiac)): (Segmentation:14-19 somites, RNA in situ) PMID:26770887; (Segmentation:10-13 somites, RNA in situ) PMID:26770887
- nkx2-5 (NK2 homeobox 5): (Pharyngula:Prim-5, RNA in situ) PMID:28256502; (Segmentation:5-9 somites, RNA in situ) PMID:19607825; 34 more
- drl (draculin): (Segmentation:10-13 somites, RNA in situ) PMID:17090656; (Segmentation:5-9 somites, RNA in situ) PMID:17090656; 1 more
- hey2 (hes related family bHLH transcription factor with YRPW motif 2): (Segmentation:14-19 somites, RNA in situ) PMID:30355727; (Segmentation:1-4 somites, RNA in situ) PMID:17715064; 1 more
- flt4 (fms related receptor tyrosine kinase 4): (Segmentation:10-13 somites, RNA in situ) PMID:17090656
- gata6 (GATA binding protein 6): (Segmentation:1-4 somites, RNA in situ) PMID:10603341; (Segmentation:5-9 somites, RNA in situ) PMID:19297410; 1 more
- ikzf1 (IKAROS family zinc finger 1 (Ikaros)): (Segmentation:14-19 somites, RNA in situ) PMID:16527746; (Segmentation:10-13 somites, RNA in situ) PMID:19297410
- aldh1a2 (aldehyde dehydrogenase 1 family, member A2): (Segmentation:10-13 somites, RNA in situ) PMID:17998248; (Segmentation:5-9 somites, RNA in situ) PMID:25724646
- hhex (hematopoietically expressed homeobox): (Segmentation:1-4 somites, RNA in situ) PMID:17090656; (Segmentation:10-13 somites, RNA in situ) PMID:19297410; 2 more
- cyp26c1 (cytochrome P450 family 26 subfamily C member 1): (Segmentation:5-9 somites, RNA in situ) PMID:24667328
- bmp2b (bone morphogenetic protein 2b): (Segmentation:10-13 somites, RNA in situ) PMID:29809141
- mef2cb (myocyte enhancer factor 2cb): (Segmentation:14-19 somites, RNA in situ) PMID:30355727; (Segmentation:10-13 somites, RNA in situ) PMID:28285006; 3 more
- stat4 (signal transducer and activator of transcription 4): (Pharyngula:Prim-5, RNA in situ) PMID:28256502
- myh7 (myosin heavy chain 7): (Segmentation:14-19 somites, RNA in situ) PMID:26770887; (Segmentation:14-19 somites, RNA in situ) PMID:28285006
- snai1b (snail family zinc finger 1b): (Segmentation:10-13 somites, RNA in situ) PMID:24667151
- pdgfra (platelet-derived growth factor receptor, alpha polypeptide): (Segmentation:14-19 somites, RNA in situ) PMID:28098558; (Segmentation:10-13 somites, RNA in situ) PMID:28098558; 1 more
- itga5 (integrin subunit alpha 5): (Segmentation:10-13 somites, RNA in situ) PMID:24667151
- znf148 (zinc finger protein 148): (Segmentation:5-9 somites, RNA in situ) PMID:16914492
- isl2b (ISL LIM homeobox 2b): (Segmentation:1-4 somites, RNA in situ) PMID:28106108; (Segmentation:5-9 somites, RNA in situ) PMID:28106108; 1 more
- ogg1 (8-oxoguanine DNA glycosylase): (Segmentation:14-19 somites, RNA in situ) PMID:23892003
- hand2 (heart and neural crest derivatives expressed 2): (Pharyngula:Prim-5, RNA in situ) PMID:39858599; (Segmentation:5-9 somites, RNA in situ) PMID:21887258; 26 more
- cyp26a1 (cytochrome P450 family 26 subfamily A member 1): (Segmentation:5-9 somites, RNA in situ) PMID:24667328
- adtrp1 (androgen dependent TFPI regulating protein 1): (Segmentation:5-9 somites, RNA in situ) PMID:30571485
- prrx1a (paired related homeobox 1a): (Segmentation:10-13 somites, RT-PCR) PMID:32968253
- slc8a1a (solute carrier family 8 member 1a): (Segmentation:14-19 somites, RNA in situ) PMID:32648190
- tmem88a (transmembrane protein 88 a): (Segmentation:5-9 somites, RNA in situ) PMID:23903195; (Segmentation:10-13 somites, RNA in situ) PMID:23903195
